# 15090461-Table4

Organism: Homo sapiens
Source: Harmonizome dataset GeneSigDB Published Gene Signatures
Set type: PubMedID
Association: gene-PubMedID associations by PubMedID of publication reporting gene signature
Measurement: association by data aggregation

Genes (17):
- HBG2 (hemoglobin subunit gamma 2)
- AEBP2 (AE binding protein 2)
- FST (follistatin)
- HBE1 (hemoglobin subunit epsilon 1)
- HBG1 (hemoglobin subunit gamma 1)
- CDH1 (cadherin 1)
- CHST2 (carbohydrate sulfotransferase 2)
- ADD2 (adducin 2)
- TRIB2 (tribbles pseudokinase 2)
- KLF1 (KLF transcription factor 1)
- CD36 (CD36 molecule (CD36 blood group))
- APOC1 (apolipoprotein C1)
- HBB (hemoglobin subunit beta)
- ATP7B (ATPase copper transporting beta)
- CBS (cystathionine beta-synthase)
- ALAS2 (5'-aminolevulinate synthase 2)
- XK (X-linked Kx blood group antigen, Kell and VPS13A binding protein)

Study: PMID:15090461
Link: http://genesigdb.org/genesigdb/signaturedetail.jsp?signatureId=15090461-Table4
